PEO4
Homo sapiens, Harmonizome dataset DepMap CRISPR Gene Dependency

Serous Ovarian Cancer cell line (Cancer Dependency Map)

Link: https://depmap.org/portal/cell_line/ACH-001632
Set type: cell line
Association: gene-cell line associations by sensitivity of cell line to gene knockdown
Measurement: relative cell proliferation

Genes (1729):
PAGE5, NPTN, KLRF1, DCK, ACSBG1, GMPR, ZNF473, RNASEL, BPIFC, CATSPERB, KEL, ACO1, PARP6, FAM194C, NCR1, ADAM9, LITAF, VWC2L, BBS2, SPAG16, BABAM2, AKAIN1, KCNK10, LRIG3, DNMT3L,
CTXN2, ZNF165, DEFB1, BRS3, CDKN2C, CALHM2, ADH1A, PP2D1, GFRA2, MRGPRX2, GPRC6A, IFT81, PLXNB3, SPEM2, CCDC69, C6orf62, CARD16, ESR1, UGT1A10, TTC17, GRM7, CYP17A1, SPP2, NAB1, ACP6,
ABLIM2, LCORL, PCDHGA6, ZSWIM3, NEK4, HLA-DRB5, ANKRD12, C14orf119, DNAJC18, ANP32A, EDARADD, ZNF440, DSG4, KIF1A, RNF213, BST1, HOXB4, LHFPL2, DNMT3A, ADAM21, ZNF347, WT1, ATG16L1, PCDHB6, UHRF2,
ADGRL4, FAM114A2, PCDHB3, GJC2, SH3RF1, FCGRT, LECT2, MPZL3, ADAM28, NOX3, ISLR, ATP11B, FNBP1L, GABRQ, DZANK1, UGT1A7, RGS16, ADPRM, TTC32, P4HB, SPHKAP, ARRDC4, CD40LG, ADAMTS3, LYPD4,
ZNF189, NECAB1, TEX13B, FAM47C, PCDHA5, SYNE1, ABCG4, ATRAID, KCNQ2, UGT2B15, TREML4, CSTPP1, WFDC2, HEMGN, ZNF208, ZGPAT, ABHD17B, CLK4, KRTAP6-2, MAMDC4, MREG, ZNF620, LMTK3, CTXN3, UPP1,
TMEM17, B3GALT2, GDA, TM4SF19, FBXO10, ARPP21, FAM9C, AFP, TMEM43, SLC9C2, ALDH1L2, CHI3L1, PTPRB, RAP1GDS1, PDPN, ACMSD, ZNF555, AKAP19, RPL39L, RNASE7, FGF17, ZNF282, CEP70, CSNK1D, DQX1,
CHD9, WASF3, PLCH1, GZF1, NEIL3, ZNF503, DYRK2, ADGRG4, DEFB126, FAM3C, ZMYM1, LYSMD4, RNF19A, CYP2C9, MORN4, PZP, ZNF26, PITX3, ABCD2, FOXQ1, LARP1B, PLA2G5, ANKRD28, PHOSPHO2, CXCR2,
B3GNT1, RASSF9, CYP19A1, GINM1, TMC8, AQP11, SH3BP4, PSD3, C6orf120, EMP3, RAB20, SAMD10, ENDOV, TEX46, MORC3, C15orf40, SIX4, GOLGA4, CD248, RLN2, MFSD11, PPDPF, ABCC2, SMIM13, HIC1,
PCK2, SMYD4, C11orf52, AMELX, ZNF175, SLAMF1, NRSN1, HLA-DRB1, MASP1, HLA-B, C22orf31, IL13RA2, LTBR, MANEA, ZNF251, LRBA, CDCA7L, SLC35A4, APTX, CIROZ, ERP44, TSPAN14, C2CD2L, SLC38A6, PCDHB8,
HLA-DMB, ADAM20, SNAP25, UGT2B4, TAS2R10, PHLPP2, HOATZ, DUSP29, EMILIN1, MIA2, SAMD8, SLC25A30, CAPZA3, CYTH1, SPANXN4, PPP3R1, ZNF613, NAV2, ATP2C2, SHOC1, CNTN6, MTMR14, AZIN2, EPM2AIP1, PCDHGC5,
HMCN1, GALNT18, STC1, THRB, HSPA4, SECTM1, FAM220A, KRTAP25-1, KCNAB1, PURB, SH2D1B, CD163, ZNF200, PCDHGA2, ARMC3, HACL1, UGT2B17, CD7, TMEM175, SCHIP1, RAD18, TAS2R31, S100A10, BCL2L13, RASSF6,
CAP2, KIF26B, CARD14, PIGG, CD46, IFT88, TFCP2, NDNF, GPR34, RFTN2, PRKCQ, FBXO36, PTH, ZNF891, EFEMP1, ZNF845, RAET1E, DHRS1, MKLN1, NXPH4, SUSD1, NGB, MUC6, PLD4, MEIS1,
ZFP92, REC114, CANX, ZNF429, LYZL4, SAMD9, RNF144B, PKP4, ATG4A, VAMP7, NTN3, RBBP8NL, AGBL5, CHRNB3, GRTP1, JMJD8, LRRC4, AHDC1, NAGS, ZFP28, CLEC4C, CEP15, UBLCP1, TMEM134, KLRC1,
KIF21A, TSPEAR, GRAMD2B, YOD1, PRSS37, CAGE1, GPRIN1, SWAP70, FRRS1L, SMYD3, ZMYND19, GPR21, SLF2, PELI1, SCAND3, NTN4, CARF, SVIP, GUCY2C, CATSPERQ, KDM5B, DUS1L, MAPK8, LEPROT, PPP1R27,
C8orf48, ZNF154, UBR3, DCAF8L2, GPR18, ZNF772, ERO1B, ERVFRD-1, MXD4, KIF13B, DNAJC5G, MRGPRX3, ACSM4, KIF5B, CYREN, GIT2, ERMARD, ADORA1, POLD4, ILRUN, RTP4, TMEM209, GPCPD1, TRH, MVB12B,
ZBED8L, WFIKKN1, ENTPD2, OCRL, ZNF483, RAB3C, QTGAL, PDE8A, CNFN, TMEM131L, NRG1, TXNDC16, PGAM5, SMIM10, F8, PLS1, FAIM2, P2RX2, PDE2A, ERLN, CHSY1, LACC1, PRPSAP1, GLT6D1, PNLDC1,
ZNF212, TRIM47, RANBP9, B4GALT6, CALB2, OSBPL2, ZNF563, CCDC97, HRH3, INPP5J, PCMTD1, PALS1, PROB1, ZDHHC15, HEYL, DNAAF1, NRCAM, ERI2, MAGEB18, RETREG1, ZNF721, TMEM198, IDNK, COL19A1, HOXB6,
AMH, COCH, SLC29A2, CYP3A43, SMCO3, PRDM12, EPHB6, LGALS3BP, MCUB, CLEC10A, ZBTB48, ZNF418, PHF1, PRELID2, FBF1, RAB9A, CRISP3, KRTAP6-1, DCXR, IFT56, ZNF84, ITPRIP, SFRP5, GLIPR1, COL18A1,
CEP57L1, C22orf39, TAS1R1, PLAU, ADAM12, ICAM2, DAB1, SARAF, PXYLP1, NOXA1, HTR3D, PNMA2, HDAC10, SLC15A1, TEX44, KLF8, GCNT2, DEFB123, NRIP2, ATP5IF1, DGCR6, NEUROG3, ZNF786, PCMTD2, ESPN,
PCDHB16, ZCCHC10, PDE4B, DSE, ZNF556, EEF1AKMT2, FATE1, TMEM50B, TRPT1, TMEM67, DUSP14, GRIN1, NAGA, TLR3, MTNR1A, CALU, FAM216B, GPR119, FSIP2, TSGA10, FBXL15, HBS1L, SMOC1, CMBL, ACER2,
ATG3, ENOX2, CANT1, MPV17L, ME2, LOXL3, CA6, HCK, CSRNP2, TUBB2B, CHMP1B, PDE3B, PHACTR2, TMPPE, TNFRSF10C, PRSS12, LHX2, DRC11, DLG1, RFNG, OXCT2, PIAS3, CPXCR1, DHRS4L2, PLAC1,
DYNC2LI1, HMOX2, CACNG6, TMC6, ERAP2, TATDN2, CD84, FETUB, ZNF749, DHCR24, MAGI3, PDZRN4, TUBA8, PAQR5, ZNF804A, ARPC1A, MXRA8, SSX7, SLC35B3, FAM13B, COL9A1, CACNA2D1, IQGAP1, TMED6, WNT6,
MRAS, TIA1, MAB21L1, CBS, LIN28B, TAS2R7, ING2, MID1, C1orf122, KDM4D, CLDND2, CMC2, C8A, TLR6, GDF3, TOMM7, MTMR7, SLCO4C1, NECTIN3, SLC17A8, ARHGAP35, PGBD1, BLVRA, DCST2, CABP2,
MBD4, KLHL15, ACKR3, HIF1AN, LMAN2L, NLGN2, SPATC1, H2BC17, ZC3H6, STMN3, RALGPS1, UEVLD, TSGA13, MOGAT3, ZNF69, LRRN1, ID4, DNAAF4, MOAP1, CLCN3, GALNTL5, KRTAP4-5, PRODH, NAALADL1, KIAA0753,
POFUT2, C3AR1, CACNA1B, A1BG, MAPK15, TCEAL8, STXBP5, HNRNPH3, POFUT4, CNOT6, SPAM1, SOX30, PLOD3, DGKH, ZNF449, VIPR1, ICOS, TBK1, AGBL1, FBXL6, KAZALD1, P2RY11, EGR2, RLF, CYP2F1,
C7, RXFP1, PKDREJ, SLC2A4RG, S100PBP, ANKRD31, KCNG2, RASSF1, NUCB2, KRTAP12-1, PARP11, VEGFD, OXLD1, TAS2R38, DSEL, RALBP1, TMEM52B, PPP2R2B, NAGPA, NEURL1, THOP1, CARMIL1, PPP2R5B, OXSR1, CPNE9,
MGME1, CTSW, PPP1R26, AVPR2, TM4SF18, ZNF280D, PAX4, RIN1, CREBZF, PPP1R15A, SLC44A4, TMBIM1, GNPTAB, ZNF534, SLC24A5, USP34, ZACN, SEC14L2, ZFP64, SLC26A8, AANAT, PRRX2, GSC2, PURA, CNKSR2,
PON3, LRGUK, TET3, DLGAP4, DCT, SEMA4F, ACAP3, DCAF17, AMMECR1, RELT, HMGCS2, MICU2, NPTX1, SNX33, GLG1, ZNF728, IGFL4, JDP2, TAL1, PPARA, FSBP, ROCK2, MYL6, BHLHE40, TTC38,
FIGLA, FFAR4, PRKN, TIGD3, SLC10A2, EVX1, RIMBP2, SULT4A1, ACTR3B, PRR9, RUNDC1, GDI1, USP46, ZNF32, PRSS27, DOCK6, DIS3L2, AUH, CRY1, ADRA2C, GIMAP5, TAS2R14, ZNF404, KLK3, ZNF708,
PPP1R3C, AXDND1, VAMP3, C7orf33, FASTK, C1orf35, ATP11C, TCEAL5, KLB, ACACB, ADAMTS9, KRTAP15-1, SEC11A, PDLIM2, AP5S1, OAF, CFAP52, HSD17B1, CHRNA5, ARHGAP6, TMEM25, LMNB1, GPR152, MAGEA1, C8orf82,
ZBTB44, SLC41A3, PRSS22, KBTBD4, CFHR2, LHFPL4, TCHH, C16orf96, ABHD16B, LRRC42, RBP1, ENTREP1, HNRNPA3, GPR183, KRT23, QSOX1, LONP2, ARK2N, ASCL3, TMCC3, ANKRD34B, P4HA1, CLEC2B, FPR3, TMEM176A,
DNAJB11, POLK, PAQR7, GBX2, NNT, ZDHHC12, PCDHGA8, LZIC, CYLC1, NAPRT, GPAA1, POGK, MPPED2, MECP2, APOBEC3A, REXO4, ESYT2, SLC12A4, PUM2, PDIA2, ZNF280B, VDAC2, PPP2R1B, TIMD4, LYRM1,
STK16, TGM1, SLC41A1, FNDC9, FIMP1, FGF18, ZSCAN20, CCDC186, TRPM8, COMMD1, CLIC3, PDZD4, TEX22, COMTD1, KIFC2, THSD4, ZNF564, PDGFRL, LRRC24, ZGRF1, MEDAG, TJP2, C8orf74, PCDHB7, GLYR1,
ZNF547, RLBP1, FSHR, PCDHB12, SYCP2L, ABCA2, ING5, HIPK1, SLC2A3, LMO7, ARHGAP29, FMNL3, SCYL3, CYP4X1, LMOD1, RUNDC3A, NRROS, ZNF195, PPP1R16A, SRPX, AFM, AKNA, PGRMC1, TRIM14, CACNG2,
DSC1, REC8, ZNF433, MFAP4, OCIAD1, GKN2, ADPRHL1, USP54, SLC9A8, PAX8, WFDC12, ELOVL7, PBXIP1, SLC39A3, CPQ, DZIP1, IL13RA1, ZNF90, MINPP1, DHRS4, KLRC3, IL11, TCFL5, CCNB1IP1, HPR,
LIN9, CIMIP6, ERBB4, RFXAP, SEC22A, SPINK9, ME1, CYP39A1, SRGAP1, TMEM40, SLC6A11, BACE2, CCN6, PRICKLE2, NPVF, EIF2A, PNPLA4, PCDHB5, BLOC1S4, LY6E, ICAM1, CBX1, TLR10, CLUL1, IER2,
CD59, LGALSL, APCDD1L, SRGN, FABP7, GAA, GFUS, PNMA5, CTNND2, SOHLH2, STK33, ZSWIM5, OTUB2, CEACAM5, BRINP2, ZMYM5, BICDL1, CD28, CYP4A22, DCPH1, ADD3, DCUN1D2, PAK1, TIMP2, ZNF320,
ATAD2B, FAM168A, ZNF142, GYS1, MOCOS, KCNA7, HUS1B, SCRG1, ACOT8, BEX1, PANX3, NSRP1, CUTA, AGO4, YTHDC2, DDHD1, SFTPB, TM6SF2, SLC12A6, FUNDC2, TTC9C, USP11, NRN1L, TPH1, RALGAPA2,
RBCK1, PCDHGA7, TENM3, PLPP1, CYP8B1, SEC22C, MLEC, IL12RB2, PIGX, KCTD20, APLN, GAS2, ZFPM2, PANK3, SNX10, CRTAM, ZGLP1, BEND2, BTBD1, PHYH, OXNAD1, RPS6KA3, WWC2, FAM89B, DHRS7C,
SI, SEC14L6, UBAC2, FUBP1, ABCC8, HPS5, MYBPC2, SAMHD1, KRTCAP3, MPIG6B, XYLB, PTK6, DHRS12, SPHK1, ZNF766, ASH1L, PCBP3, CCDC120, TUBAL3, FAM149A, KCNH8, PCOLCE2, GMFB, TMEM35B, NDUFS4,
PIK3C2A, CRELD1, STK38L, PLK2, PRPSAP2, SPATA4, CCDC191, CWF19L1, XPNPEP3, ZNF808, GSDMB, EGR3, WNT3, BMP3, ANP32B, BRDT, MAP7D1, SLC49A3, PNPLA7, PHYHIP, TPRG1L, TNXB, DCAF5, HLA-C, MARVELD3,
ADARB2, FOXE3, KCNJ3, EPOR, DNAH9, TPD52L1, ANGEL1, PRR23B, TAAR6, GHDC, C14orf93, SHANK1, ASS1, ZNF665, SPATA31E1, MTERF3, ZNF714, MAN2B1, CFAP96, LGI1, PDIA4, HRNR, ENOSF1, TTC39B, NKTR,
PTPDC1, ANTKMT, MPP1, QTRT2, IGHMBP2, EFHC2, MAGEC1, PBX4, XPC, TUBA4A, NR1H3, GRK3, BMP5, DLAT, SELENOH, USB1, PPBP, SMOC2, C10orf62, HPS3, FCER1A, SOS1, HHATL, ZBTB43, METTL9,
ZNF785, CFL2, EFHC1, MAP3K11, BIRC2, COX4I2, ANGPTL8, BRPF1, AGBL4, OXCT1, HCFC1R1, HLA-DQA2, A2ML1, USP17L10, RAB18, TPP2, ATG5, RIN2, FBXW5, WFDC10A, ITPKA, MATN2, ZNF654, PSMB9, APOBEC3H,
PRDX2, SYNJ2, VRTN, TSPAN31, NUDT12, IRF9, RELN, CIMIP4, LHX4, PDPR, UNC119B, D2HGDH, SRPK1, FIBP, USP20, SHISA6, CYP2A6, TAFA1, TRIQK, IL2RG, DGCR2, TUT4, CEMP1, UBE2Q2, PITX2,
TMEM167B, RASSF3, HIKESHI, RNF44, DRC1, PRSS16, LIPF, GIMAP4, DHX35, SUV39H2, BCL2L15, OLAH, ACER3, SMDT1, RUFY3, BCAT2, FOS, RABGAP1, FN3K, ACER1, PCDHGA1, HORMAD1, HCAR1, PALS2, CERS3,
CBX2, S100A5, NTRK2, CEP162, MYOM1, ZBED4, SERPINB10, ATOSA, SYT14, UCKL1, ZNF814, SHCBP1, NIBAN1, PCDHA6, AP1G2, NLRP2, ARID5B, IL15RA, ACSL5, IGSF5, LBP, KIR3DL1, CLEC17A, WDPCP, UQCC4,
IL23A, CCL25, BMP1, LRRN3, TBC1D9, SOX13, MAN1B1, BAIAP2, UBE2U, CD320, LARP6, H3-3B, TRIM10, RAB40B, KBTBD8, CMTM5, NMUR1, FAM3B, SNX32, MAFA, CPB1, DCAF6, SEC14L5, TMEM126A, FAM78A,
OLFM4, PATL1, DPYSL2, IMMP2L, CREBRF, MIEF1, DENND3, CC2D2B, RHBDD1, XPO7, ODAD3, CCDC13, HMCES, CSF1R, ZFYVE19, DCP2, PGAM2, CCDC12, FARP2, CLDN18, SLFN14, PDCD4, EXD2, FMO5, ASIP,
KRTAP13-3, SLC26A7, NR1H4, ATP6V0D2, ZNF561, FGF11, ATN1, PDK2, TREX1, PLG, NSMCE4A, IL4I1, GDAP1L1, TBC1D10C, RAB22A, ECEL1, HRCT1, PCDHB1, INSYN1, FAABTP, HIGD1B, ZNF264, VPS4B, GARIN3, LRRIQ4,
LAG3, TTLL4, IGSF9B, ATP1A2, ARF5, BNC1, LGALS4, ZC2HC1C, PHRF1, TRABD2A, CARNS1, TRIM63, KANK1, CD68, PMS2, GPR171, COPS7B, ITCH, UGT1A1, PLSCR1, APOL1, DERA, PI4K2A, S100A8, CDKL3,
KIF17, P2RX7, NAALAD2, MEX3A, ABCB5, DDI2, TMEM276, DNAJC30, USP6, ZMYM6, GABARAPL2, TEX29, CMTM8, GMNC, CFAP107, DHCR7, ZNF441, CD300C, LUC7L2, FCHSD2, BRMS1, SLC25A18, RALB, SERPINH1, ITGB4,
LIN7A, SMC1B, SPMIP3, TRABD, PDE6D, CLVS2, FKBP8, GPD1, FOLH1, ZNF623, APRT, SLC75A1, MRC2, AUP1, R3HCC1, EMC8, HERC4, LAMA5, RNF103, SIDT2, METTL24, AVPR1A, SLC25A2, DNPEP, CD47,
CNNM2, DTNB, CRYGA, YIPF4, COX19, EEF1D, TRIM69, CIMIP2C, PDE6G, ZNF143, LSM14B, ZNF560, DCLRE1A, SOCS6, FMNL1, RAP1A, SLC60A2, NMNAT2, DNAH12, PSME3IP1, HSPBP1, PSME1, GGN, ACAA2, TST,
FGA, AMDHD2, ANAPC16, ZNF436, R3HDM2, CSN3, CILP, SCGB3A1, CDKAL1, LTB4R, MAT2B, ITPKB, KLHDC9, A4GALT, NAA80, MISO1, ADRA1A, TSKS, ADAMTS17, SMIM29, TEKT3, PDC, SRA1, MRAP2, CDON,
ZPBP2, PHEX, TPRX1, GLT1D1, STK10, CCDC85A, PSMD5, OXTR, CTPS2, DEPDC7, KCNE5, POGLUT3, MLF2, RASL11A, SLC50A1, H2BC10, MYRIP, SACK1C, RNASE4, CYBB, DLL4, USP15, F12, F9, IFT54,
IGSF22, THRA, TMLHE, ACKR2, SEC11C, NEU2, SIRAL1, ARNT2, PTPN9, RTCA, LINGO2, LZTS2, CHRNB4, AMY2A, IL16, AKAP12, LDHB, PTCRA, TMEM117, PLCD4, SGCZ, CYP4F12, TBC1D2B, NR6A1, HTR1F,
SH3BGRL, LAPTM5, MYO1G, TMEM31, DOK7, PPP3CC, DGKG, HIPK3, PIK3R3, TKTL1, VWA2, SBSPON, HAGHL, C1QTNF4, KMT2A, IL15, ANAPC13, PIGO, STAT2, DTHD1, PPIL3, PAQR9, EDC4, FLT4, FUT1,
FAR2, TPMT, TGFB1, EPCAM, TTC33, CDCA3, ATOH7, NCOA3, DRC2, CCL20, HECTD2, BFSP1, RAB3B, SLC35E4, BTG1, ARHGAP39, KHDC4, CCDC68, C8orf58, GUCA1B, WDR93, DSCAML1, CLDN2, TJP3, HSPG2,
PKLR, BEND4, SHKBP1, SLC30A6, SPOCK1, DEFB128, ZSCAN25, C9orf85, CTXN1, SYNPO2L, AHSA1, ATXN7L3B, SLC39A14, PDK4, H4C13, HSPB3, EPSTI1, PPP3CB, CACNA1I, AKAP5, PRMT6, SNTN, UTS2, CLU, MTHFD1L,
ALOX5, SLC38A4, SEL1L2, NAV1, PAXX, NKX2-3, MACROH2A2, MTUS1, CSRP3, MC2R, RHEX, DBX2, ORMDL3, LIN54, USP30, GPR101, TSPOAP1, AMOTL1, ZNFX1, HAS2, C20orf141, SLA2, TP73, FSCN2, VWA5B2,
RPS6KB2, DYDC1, EIF4A2, ZSCAN1, RBM15, MYO1H, IPO4, FMO4, GNLY, MROH6, KRTAP5-1, TMEM200C, CHPF2, TSC22D1, GCK, ZNF707, C11orf58, CCDC87, CLN5, SLC29A1, IGFBP3, VLDLR, FBXO31, ZNF775, FBXO25,
LRRC3, IL19, TBC1D16, ZNF783, TOP1MT, ZDHHC4, FBXO44, EDA, HLA-F, ZNF841, HS3ST5, ATAD2, DUSP22, TXNDC5, NOSIP, NPY, GSDMD, DHX40, ASAH1, REPS1, NT5C2, TAS2R46, LELP1, SLC12A2, MRTFB,
TAFA2, SH2D4A, POU6F2, CELF4, CEACAM6, DVL2, ENDOG, TMEM41B, PIGK, KRTAP10-8, PAPPA2, CNGA1, KLF10, C1orf185, ZPLD1, RANBP17, ZNF548, ZNF480, PHACTR3, PGAP4, LDB3, SLC33A2, SHF, USP33, APBA1,
ECI2, KCNA6, PTRH1, ENGASE, MAML1, LAMC1, CSMD2, CZIB, SLC22A2, CCL17, MTERF2, NRP1, TRIP4, CPAP, RILP, TMCO2, GSTA4, SYNGR2, NR0B1, HPDL, PCDHA12, RBM23, MRFAP1, GALNS, FAM149B1,
ABI2, SEC23A, PHTF1, KLK15, MICU1, KLHL40, FAM13A, KRTAP13-1, CCDC183, CGNL1, STK32A, UBXN6, TENT5C, OMD, KCNG4, XIAP, SUFU, DGAT1, CLTCL1, CFAP184, FZD9, SLC39A2, OSBPL3, AVPI1, GALK2,
NUP210, TRIM65, TRIM59, ANKRD13C, ARAP1, ZNF33A, POLR3D, SNTB2, CSNK2A2, DVL1, METTL23, NHERF2, RSRC2, ALKBH2, TMEM222, HOMER2, PTGR2, GCNT4, ABCB10, USP40, FCRL4, TRPC3, TTC22, FMOD, OPN4,
MNT, FOXJ3, KLHDC10, CAPN11, SLC5A9, SEC16B, AZGP1, PKD2L1, IER3, CLEC12A, FRK, KAT6B, FAM227B, LMAN2, GPR6, APBB1, ATP1A4, RNASE3, CHST3, PRKAB1, PELI3, CATSPERE, UBE2O, LPIN1, YAP1,
SLF1, SERPINB4, ZNF615, DAND5, PHLDA3, CHD3, ACAP1, KLHDC2, IRF2BPL, SPINK14, KLHL41, DMC1, MAP3K5, CPEB3, APOD, DUSP23, ZNF865, GARIN6, IL20RB, FAAP100, LGI2, RNF212B, C5orf15, PANK2, RHAG,
RCBTB2, SLC18A3, SPPL3, TRIM26
